# RP11-964E11.3

Organism: Homo sapiens
Source: miEAA, NPInter mature

microRNAs (1):
hsa-miR-106a-3p
